GO term: D-sorbitol catabolic process
Species: Macaca mulatta
Database: Gene Ontology annotations
Description: The chemical reactions and pathways resulting in the breakdown of sorbitol (D-glucitol), one of the ten stereoisomeric hexitols. It can be derived from glucose by reduction of the aldehyde group.
Identifier: GO:0006062
Synonyms: sorbitol breakdown; sorbitol catabolism; sorbitol degradation
Parent terms: is a D-sorbitol metabolic process; is a hexitol catabolic process
Aspect: biological process
Evidence codes: IBA biological aspect of ancestor; IEA electronic annotation

Genes annotated directly (1):
- SORD (sorbitol dehydrogenase): involved in, IBA; IEA
